membranes
Homo sapiens, Harmonizome dataset GeneRIF Biological Term Annotations

Set type: biological term
Association: gene-biological term associations from literature-supported statements describing functions of genes
Measurement: association by literature curation

Genes (574):
ABCA1, ABCA4, ABCB9, ABCC1, ABCC2, ABCC3, ABCC4, ABCG2, ACE, ACE2, ACKR5, ACTA2, ADAM12, ADM, ADORA2A, AGTR1, AIFM1, AKAP9, AKT1, ALCAM, ALDH16A1, ALOX5, ALPL, AMBP, AMOT,
ANK3, ANXA1, ANXA2, ANXA5, ANXA6, ANXA7, ANXA8, AP1AR, AP3D1, AP5B1, APCS, APLN, APOA1, APOC1, APOE, APOL1, APP, APPL1, APPL2, AQP1, AQP2, AQP3, AQP4, AQP5, AQP8,
AQP9, ARAP1, ARF1, ARFGEF1, ARFIP2, ARFRP1, ARHGAP21, ARL1, ARL13B, ASAH2, ATAD3A, ATL1, ATP12A, ATP1A1, ATP1A2, ATP1A3, ATP2A2, ATP2A3, ATP2B1, ATP2B4, ATP5F1A, ATP8A2, AZU1, BAD, BAIAP2,
BAX, BCL2, BCL2L1, BCR, BDKRB1, BDNF, BID, BIN1, BMP2, BOK, BPI, BSG, CALCA, CAMP, CAPN1, CAPN2, CASP14, CASP3, CASP8, CAST, CAV1, CAVIN1, CCDC88A, CD163, CD1B,
CD1D, CD247, CD28, CD36, CD37, CD4, CD46, CDH1, CDKN2A, CDT1, CERS6, CETP, CFP, CFTR, CGB3, CHMP2B, CHMP4A, CLASP1, CLASP2, CLCN1, CLCN2, CLCN3, CLDN4, CLEC7A, CLIC1,
CLINT1, CLU, CNN3, CNTNAP1, COL15A1, COL17A1, COL18A1, COL7A1, CPM, CPNE1, CPTP, CR1, CRH, CRHR1, CRHR2, CRP, CRYGS, CST1, CST3, CTLA4, CTNNA1, CTNNB1, CTNNBIP1, CXCL10, CXCL12,
CXCL5, CXCL8, CXCR4, CYB5A, CYB5R3, CYP1B1, CYP3A5, DAG1, DDHD2, DEFA1, DEFA3, DEFB1, DEFB103A, DEFB103B, DEFB4A, DGAT2, DIABLO, DLC1, DLG4, DMBT1, DNAH1, DNM1, DNM1L, DNM2, DSG1,
DSG3, DTNBP1, DYSF, EGFR, EGR2, EHD1, EPPIN, ERBB2, ERLIN2, ESR1, ETS1, F10, F2, F5, FAM168B, FAS, FASLG, FBXL2, FBXO22, FCGR1A, FCGR3B, FECH, FGF1, FGF2, FILIP1,
FLNA, FLT1, FNBP1, FOLR1, FOXO3, FOXO4, FOXP3, FUT5, FYN, FZD9, G6PC1, GABARAPL2, GAPDH, GBF1, GBP2, GCNT1, GDF15, GGA2, GJA1, GLP1R, GLTP, GMNN, GNA11, GNAQ, GNLY,
GOLGA2, GOLGA3, GOLPH3, GORASP1, GPAM, GPHN, GPLD1, GPX4, GRM5, GUCA1A, HAS1, HAS2, HAS3, HBB, HECW1, HHLA2, HIP1, HLA-C, HLA-E, HLA-G, HM13, HMGB1, HMOX1, HPR, HRAS,
HSD11B1, HSP90AB1, HSPA4, HSPBP1, HTATIP2, HTR1A, HTT, IAPP, IBA57, ICAM1, IGF1, IGF1R, IGF2R, IGFBP1, IGFBP3, IL10, IL1B, IL33, IL33R, IL6, IL6R, IL6ST, INHBA, INSIG1, ISCA1,
ISCA2, ITGA9, ITGB1, JUN, JUP, KAT5, KCNH2, KCNJ5, KCNMA1, KCNN4, KCNV2, KDR, KIT, KL, KLRK1, KPNA1, KPNB1, LAMA3, LAMA5, LAMB3, LAMC2, LANCL2, LBP, LCAT, LCK,
LEP, LEPR, LGALS1, LGALS3, LHCGR, LMNA, LMTK2, LOXL1, LRRC32, LRRC59, LRRC7, MAP1LC3A, MAP2, MAPK1, MAPT, MDM2, MFN2, MGLL, MICA, MLKL, MMP1, MMP14, MMP2, MMP3, MMP7,
MMP8, MMP9, MPO, MTHFR, MTOR, MX1, MYADM, MYO1B, MYO1C, MYO5B, MYOF, NAMPT, NCF1C, NCF4, NFKB1, NGB, NGF, NHERF1, NHERF2, NISCH, NMNAT2, NOD1, NOD2, NOX4, NPC1,
NPC2, NPPB, NPY1R, NPY2R, NRF1, NSDHL, NTRK1, OGG1, OPA3, OTOF, OXT, P2RY1, P3H2, PACSIN1, PACSIN2, PAPPA, PARK7, PDIA3, PDLIM7, PECAM1, PEX16, PGRMC1, PHLPP1, PI4KA, PI4KB,
PICK1, PIK3C2A, PIK3CA, PIK3CB, PIK3R2, PIKFYVE, PILRA, PKD2, PLA2G2A, PLA2G4A, PLA2G7, PLAA, PLAT, PLAU, PLCB3, PLEKHA3, PLEKHG2, PLEKHM2, PLIN3, PLSCR1, PLXDC1, PMEL, PNPLA6, POLG, PON2,
PON3, POSTN, PPIA, PPP1CA, PPP1R2, PRDX2, PRDX6, PRELP, PRF1, PRG2, PRKCA, PRKCB, PRKCD, PRKCE, PRKCG, PRKCZ, PSAP, PSMB7, PSMD2, PTCH1, PTEN, PTGES, PTPN5, PTPN6, PTPRS,
PTX3, RAB11A, RAB11FIP1, RAB27B, RAB32, RAB5A, RAB9A, RABAC1, RABEPK, RAC1, RAPSN, RASAL1, RASGRF1, RASGRF2, RELA, REN, RGR, RHOD, RIN1, RIPK3, RIPOR2, RLN1, RNF125, ROBO4, S100A7,
S100A8, S100A9, SACM1L, SAR1A, SCNN1A, SCNN1B, SCNN1G, SDF4, SEC61B, SELENOK, SELL, SELPLG, SEPTIN11, SEPTIN5, SEPTIN8, SERPINA1, SERPINA10, SERPINF1, SERPINH1, SFTPA1, SFTPA2, SFTPC, SHBG, SIRT1, SLAMF7,
SLC13A2, SLC16A1, SLC16A4, SLC16A7, SLC19A1, SLC22A4, SLC22A5, SLC26A5, SLC26A9, SLC29A4, SLC2A1, SLC2A12, SLC2A2, SLC2A3, SLC2A4, SLC36A1, SLC47A1, SLC47A2, SLC48A1, SLC4A4, SLC52A3, SLC6A4, SLC6A9, SLCO2A1, SMOC1,
SNAPIN, SNCA, SNX1, SNX18, SNX2, SNX3, SNX9, SOD1, SOD2, SOD3, SORT1, SP1, SPARC, SPG11, SPG21, SPPL2A, SPTA1, SQSTM1, SRP14, SRR, ST2, ST8SIA1, STAR, STARD10, STARD3,
STAT3, STAU1, STOM, STOML2, STX7, SYNM, SYT7, TACSTD2, TESPA1, TFEB, TGFB1, TGFB2, TGFBR3, TGM2, TH, THBS1, TIMP1, TLR2, TLR4, TNF, TNFSF10, TOR1AIP1, TP53, TRAPPC2, TRIP11,
TRPV5, TRPV6, TSPO, TTR, TUBA1A, UCN2, UCN3, VASP, VAT1, VCAM1, VDAC1, VDR, VEGFA, VEGFC, VPS26A, VPS29, VPS35, VPS4A, WHAMM, WNT2, YWHAG, YWHAQ, ZDHHC19, ZFYVE26
